GO term: nicotinamide riboside transport
Species: Schizosaccharomyces pombe
Database: Gene Ontology annotations
Description: The directed movement of a nicotinamide riboside, which is a pyridine-3-carboxamide covalently bonded to a ribose sugar, into, out of or within a cell, or between cells, by means of some agent such as a transporter or pore.
Identifier: GO:0034258
Parent terms: is a nucleoside transport
Aspect: biological process
Evidence codes: ISO sequence orthology

Genes annotated directly (1):
- thi7 (transporter Thi7): involved in, ISO
